otosclerosis 11
Saccharomyces cerevisiae S288C, Alliance of Genome Resources disease annotations

An otosclerosis that is characterized by onset of progressive hearing loss in the second to third decade of life and that has material basis in the locus associated with Forkhead Box L1 gene (FOXL1) on chromosome 16q24.

Identifier: DOID:0060928
Synonyms: OTSC11
Parent terms: is a otosclerosis
Evidence codes: IEA electronic annotation

Associated genes (1):
- FKH1 (forkhead family transcription factor FKH1): implicated via orthology, IEA based on FOXL1 (Hsa)
